Organism: Homo sapiens
Source: Gene Ontology annotations
Aspect: molecular function
Evidence codes: IDA direct assay

Genes annotated directly (1):
- RPS6KA5 (ribosomal protein S6 kinase A5): enables, IDA (part of negative regulation of DNA-templated transcription) PMID:15010469

GO term: histone H2AS1 kinase activity
Catalysis of the reaction: histone H2A-serine (position 1) + ATP = histone H2A-phosphoserine (position 1) + ADP. This reaction is the addition of a phosphate group to the serine residue at position 1 of histone H2A.
Identifier: GO:0044024
Synonyms: histone kinase activity (H2A-S1 specific); histone serine kinase activity (H2A-S1 specific); histone-serine kinase activity (H2A-S1 specific)
Parent terms: is a protein serine/threonine kinase activity; is a histone H2A kinase activity
